Organism: Homo sapiens
Source: ChEA3 tissue library, skin
Content: genes co-expressed with the factor in samples of this tissue

Co-expressed genes (300):
PLEKHG4B, GLI2, FAT3, KIF12, FBN3, CDH22, PTCH1, LGR5, PCDHGB1, LHX2, LMX1B, SOX13, MYCN, SFRP5, TSPAN18, MEX3A, FOXI3, UCP2, GRM1, SMARCC1, CLDN19, PRKX, PCDHB5, FOXO6, GLP1R,
FXYD6, FNBP1L, EDAR, ADAMTS3, ZNF532, CBX1, PCARE, TSHR, HUNK, HEPH, SLC7A8, KALRN, TEAD2, SOSTDC1, JCHAINP1, GPR161, TSPEAR, FAM197Y8, CREB5, SIGLEC20P, BACH2, CHCHD7, CACNA2D2, ABCC12, C1QTNF4,
NMNAT2, RP11-63K6.1, AC112497.1, LRP8, OR7E115P, RCOR2, AC073135.4, SLCO2A1, ZMYM3, IL17RD, SHROOM2, FAM163B, H3P6, HIGD1AP6, KCNG3, NTRK3, MTRNR2L2, WFIKKN2, STAC2, EDIL3, ENTREP2, DNMT3B, ARID3B, NIPSNAP1, VCAN,
TRIM71, FRAS1, CRIPTO, SEPHS1, SALL4, KIF26A, CECR2, FRG2FP, TDRP, GFRA3, PCDHB12, NDUFA5P6, SETBP1, LIN28A, AFF2, FZD5, CARS1P2, NUDT10, ZIC3, PDZD4, SSBP3, PHC1P1, PCDH11X, LHFPL1, CAMKV,
BGN, CRYGEP, ZNF423, KDM1A, CBX2, ZNF619P1, VRTN, FREM2, TCF3, RP11-114N19.5, GDF3, SLC6A6, AC093084.1, AMER1, SYT2, KIF1A, NLGN3, CUX2, MAGEL2, TCEAL5, SNRPN, SYT6, RP11-98H4.4, USP44, TUNAR,
SOBP, GALNT17, RP4-668E10.2, ZDHHC19, DPYSL3, SALL2, BNIP3P32, CLASP1, CTD-2561J22.2, RNF183, HLA-DPB2, FZD7, PHC1, GRIK3, LRIG3, AC005105.2, CALB1, ACVR2B, ADD2, LIN28B, RAB15, OGDHL, TET1, SYT1, KLKB1,
SCN4A, NINL, BEND4, KIRREL2, C13orf42, SEMA6A, CBS, PALM3, ZSCAN10, GRPR, FAM131B, L1TD1, CACHD1, RP11-524C21.1, ZMIZ1, TUBB2B, GABRA5, PRDM14, VASH2, SLC39A14, SLC8A3, TRIM67, KIF5C, FGFR4, NMRK2,
SEPTIN7P1, SLC7A3, LRRN1, RIMS4, FAM167A, MPPED1, RP11-240B13.2, TCF7L1, MFSD6L, WNK1, RP3-453I5.2, NASP, UNC5D, JPH3, VCL, LAPTM4B, GPC4, PLCH1, MTRNR2L6, GAL3ST3, PCSK4, IGF2BP1, AMBP, CENPVL1, RP11-141O19.1,
JARID2, OR3A2, GRID2, RP11-114H24.2, YBX2, PODXL, TAFA4, PHGDH, ALPL, ERBB2, NELL2, PCDHGB2, DPEP3, HEYL, CRMP1, BNIP3P9, AASS, CNMD, ZDHHC22, KLHDC7A, IGSF1, KLHL23, EHMT2, ABCB10P1, APOOP1,
ADGRL1, NNAT, NKAIN1, CCDC92B, YBX1P1, ABCB11, CPNE9, ZFP42, QRSL1P1, PDE7A, UGT3A2, RP1-302G2.5, LHFPL4, SMARCA4, EPCAM, TMEM179, CRIP3, CNTNAP2, ADCY2, TERF1, PCDHB2, ADGRB1, MTRNR2L1, GABRB3, HIC2,
RP11-168P6.2, SMO, RP11-1082L8.1, XRCC1, PHF21B, TTLL4, CLDN6, LIG3, FAM209A, SMPDL3B, GNAS, N4BP3, TP53, ANOS1, RNF44, NMNAT1P1, PRSS44P, MAGED4B, DBN1, OR5BH1P, MYH10, TENM3, ZFHX2, CACNG5, MAGI1,
LGR4, PRSS46P, RBPMS2, CBX5, TRIM24, C16orf96, UNC13A, LL0XNC01-16G2.1, HLA-DRB7, FGF4, CHST4, RP11-424E7.6, TEK, GFPT2, VAT1L, ANKRD24, IGSF21, COL26A1, OTX2, NLN, TRIM28, LRIG1, SOX2, RP5-1155K23.4, RGMA

Transcription factor: GLI1 (GLI family zinc finger 1)
